GOMF_CYSTEINE_TYPE_ENDOPEPTIDASE_ACTIVITY
Homo sapiens, MSigDB 2026.2.Hs, GO molecular function

cysteine-type endopeptidase activity

Exact source: GO:0004197

Members (87):
ADGB, ATG4A, ATG4B, ATG4C, ATG4D, BLMH, CAPN1, CAPN10, CAPN11, CAPN12, CAPN13, CAPN14, CAPN15, CAPN2, CAPN3, CAPN5, CAPN6, CAPN7, CAPN8, CAPN9, CAPNS1, CAPNS2, CARD16, CARD17P, CARD18,
CASP1, CASP10, CASP12, CASP14, CASP2, CASP3, CASP4, CASP5, CASP6, CASP7, CASP8, CASP9, CFLAR, CTSB, CTSC, CTSD, CTSF, CTSH, CTSK, CTSL, CTSO, CTSS, CTSV, CTSW, CTSZ,
ESPL1, LGMN, MALT1, PDIA3, PIGK, RCE1, SENP1, SENP2, SENP5, SENP6, SENP7, SFRP1, TINAG, UCHL1, USP1, USP10, USP11, USP12, USP13, USP14, USP15, USP16, USP2, USP20, USP27X,
USP29, USP30, USP33, USP34, USP37, USP48, USP49, USP5, USP6, USP7, USP8, USP9X
